# GOTO

Organism: Homo sapiens
Source: Harmonizome dataset GDSC Cell Line Gene Expression Profiles
Set type: cell line
Association: gene-cell line associations by differential expression of gene across cell lines
Measurement: gene expression by microarray

Human glioblastoma cell line. (BRENDA Tissue and Enzyme Source Ontology, BTO_0002253)

High expression (191):
USP18, CAMLG, PTGFR, AVPR1A, ZNF35, HDAC2, RBMX, CDC23, CCNJ, SSTR2, ERCC8, GNL2, EIF3A, ATP5PF, HAND1, USP16, ODC1, PCGF1, NEUROD1, CCT3, CTPS1, BCLAF1, ZFP69B, PDCD2, CHRNB4,
SF3A3, PHOX2B, PIK3C3, PABPC4, UBE2B, DET1, SNRPF, UTP11, SLC2A3P1, MFAP4, PELI2, TLX2, ZBTB18, PANK3, ST8SIA2, FRZB, SETDB1, GREB1L, CCT8, DUSP12, PEX19, MTMR4, MYCBP, TP53I3, CSNK1G3,
SEC63, DNAJC2, FLAD1, PRSS12, ZNF3, PSMD4, NDUFS5, GFRA2, TGIF2, MYCNOS, CEBPZ, MAB21L1, TSPYL4, SNIP1, NNAT, AHCY, HSPE1, HSF2, CSE1L, POLR3D, TCERG1, HNRNPA0, SCMH1, RLF, ZMPSTE24,
NFYC, GTF3C3, CHRNA3, ZIC3, MEIS1, RMDN3, PCBP4, NUCLEOLIN, RRP1B, RIMS3, ASS1, RUNX1T1, GNG3, PEX1, EIF2B3, BCL9, MARK4, NOLC1, MGA, MRPL9, MYCN, VPS72, HAND2-AS1, NHLH1, SCNM1,
ST6GALNAC5, RPRM, VAPA, ILF2, BRWD1, SYN2, LTN1, PFDN2, NT5DC2, YRDC, SPTBN2, SMAD5, PLCL1, ASF1A, PLAGL2, SPAST, BCCIP, HSPA4, MAT2B, MMD, SLC25A15, EYA1, HNRNPDL, DHX40, SP2,
CHRNA1, TBX2, MAB21L2, TBX1, PSMG1, TRIT1, RIOK2, DHX9, THBS3, PFAS, TCP1, IFT52, SF3B4, ELAVL4, MSTO1, ACLY, LRPPRC, RBM8A, PPP2CA, NBEA, SYT11, DLL3, MPHOSPH9, PIMREG, MTF1,
SMARCC1, ECD, RBM28, SLC6A16, SPATA7, RARS1, DDX46, FOXJ3, ZNF74, MLLT11, SATB1, ACVR2B, PSMB1, CHD7, IPO7, ST7, FSD1, NASP, CDCA8, PIK3R3, USP46, DMXL2, TXNL1, CETN3, ADNP,
PFDN4, BAZ1A, WASF3, TBC1D19, FARP1, HADHA, SKP1, SKP2, NAE1, HNRNPU, TUBB3, CKS1B, GCHFR, CLK2, GINS3, NELFCD

Low expression (492):
RHBDF2, BFSP1, DYSF, TAS2R10, SMARCA2, ANXA2, OPN3, CNGB3, ANXA2P2, IL1RAP, TRIM68, ATP5IF1, MPPE1, SSTR4, SLC7A7, ELAVL3, MSN, GCNT1, ITPR3, F5, FSTL4, CSF2RB, BNC2, MECOM, DHRS9,
MYC, F11R, CSF2RA, ARID5A, ST8SIA4, ISG20, PATJ, IL1RAPL2, VIPR2, IFIH1, CLEC2D, ELOVL2, GZMH, CXCR5, OPRPN, ANXA4, CCDC69, TDRD7, DYNLT3, PHF11, KRT83, MYO1E, TAS2R7, EMX1, C5,
MTHFS, LIMS2, SSX2, ARHGAP25, KCNA1, CLCF1, ACTL7A, NPEPL1, H4C6, DUSP22, EPAS1, TTTY2, RAMP1, NCF4, VDR, MLH3, HTR4, PCSK1, GABARAPL1, PSD4, N4BP3, GALNT6, ABCG2, LAD1, AGPAT3,
SSX1, RGR, CFLAR, LYZL6, FOXL1, CHCHD7, RREB1, PTENP1, CCAR2, SERPINI2, F2RL2, MX2, MAP3K8, ZNF550, MS4A12, HPS1, BIRC3, GADD45B, ITK, TAP1, CNOT9, TRAF1, MTM1, SOCS3, ALAS2,
HAS2, BIRC2, PCP4, GRIN2C, CRYBB1, LY6D, VAMP8, CHRNG, MAP3K10, MYH9, BSDC1, TNNT3, SFRP4, TM4SF1, NIPAL3, UPK1B, PEX14, HFE, IMPA2, HMGCL, SLC4A5, AK5, SQOR, COL8A2, MYL11,
CASP6, AGBL2, ADAM17, BTN1A1, INHA, KCNK13, H2AC16, DHX32, DHRS3, PRSS16, ABCC6, DDO, TASP1, RGS14, C4BPA, DCAF10, PEF1, LINC00869, ARSD, ZNF701, FICD, MR1, NMI, PTGER1, FOSL1,
PTGER4, SIGLEC1, ITSN2, ANKRD53, SUN2, VPS13D, KCNE2, CDH16, ITGB1BP1, KLK13, NAT8B, DFFB, ZNF37BP, CYP4A11, CYP1A1, MCOLN3, SAMD4B, MFAP2, SIDT1, ABHD3, COXFA4L2, DHRS12, ALOX15, ADAMTSL2, CHI3L2,
INHBB, FOXN1, ELSPBP1, TRAPPC3, TRPM6, DENND2D, PTPRH, PIGV, ELANE, CALB2, NNMT, IFT27, NECAP2, PLA2G12A, TSPO2, TLR5, SAA1, PLA2G2D, SH3TC2, FOSL2, CRYL1, ALDH1A1, MYO1D, ZBP1, KCNMA1,
RDH14, FAM111A, KLF5, GNB1L, HLA-C, CXCL5, CASP9, FOXJ2, EPYC, LGALS2, TECPR2, HK3, RUNX1, LGALS7, PIGB, ADM2, LY6G6E, TNFRSF12A, ELL, PRAME, PACS1, HOXB13, MYOT, SLC7A8, SFTPD,
SLC5A4, EPOR, CLDN5, TNFSF8, LY75, PRDM9, MCF2, SERINC3, QPCT, ALDH1A2, SLC22A2, ODF1, RNF19A, RAB27A, ARFRP1, DYRK4, THBS1, ZNF133, RNPEP, CCPG1, HEXB, BEAN1, ICAM3, LMX1B, CCKBR,
LILRB1, IFNG, CLSTN1, SOX21, GABRR1, H4C13, SLC9A7, PTP4A2, RAX, RNF43, KRT10, HES2, LRPAP1, PPP1R2C, VRK2, TRGV7, S100A6, SHROOM2, GMDS, TNXB, SGSM3, HOXA6, HLA-F, PLEKHH3, OXT,
AP1B1, COX17, SRSF4, ARHGAP22, NXPE4, MAGEA10, TRIM38, LEFTY2, PSMD14, PRNP, GHRH, PINK1, CLN5, SLC45A2, CCDC93, MYL2, HEXIM1, STX7, ESR1, CCKAR, LPXN, SLC1A1, CTBS, CCDC102B, TRAPPC12,
CDH12, GNB5, RSAD2, RHCE, SLC6A7, GSTM4, PLOD1, MIA2, TM4SF20, KRT33B, ZBED2, NADK, UPB1, OSBPL2, ZNF215, SDHAP1, CAPN3, H3-4, FGF21, SNUPN, GZMB, CHMP2B, GP9, NDST4, SLC12A4,
CYP39A1, PTGIR, MSH4, TRIB3, PLAG1, RBMXL2, KIR2DS4, RRBP1, BMPR1B, FAM107A, HLA-DOB, PLA2G2F, COL5A3, CER1, S100A3, TRAPPC9, MGAT3, CLDN16, NDST3, MYD88, PEX10, SHC3, BRINP3, GCGR, DKFZP434A062,
CEP104, MXD1, HIVEP1, TRIM5, GRIN2A, GOLGA1, TYR, PRAMEF10, GNG13, GCM1, ANGEL1, DDX4, FLT1, UTRN, FRK, WNT7A, KCNK5, CYP2A6, PLA2G15, FOXA2, CST8, MTMR1, ANXA10, PANX1, SLC28A2,
STIM1, OR10C1, LTC4S, ANXA9, PLA2G4C, SLC22A5, SGCA, HMGA2, PANK4, HSD11B2, NSUN7, TRIM21, NR1H2, CD226, LONRF3, GH1, FBXO40, PSG7, BPIFA1, LAMB3, MYH1, PRSS2, EFNB1, TAPBP, MAP3K5,
GSN, TH, FBXO42, RIN2, CYP2C9, MUC5AC, TSGA10, SAMD4A, MPC2, RYR1, COX6A2, SEPTIN4, C2, FXYD2, MAGEC3, SSX5, HERC6, PARP12, FARP2, TIE1, PLIN1, GRAP2, CDH17, PCSK2, P2RY6,
TCAP, PDE6H, RPS6KA1, KISS1, KCNC4, KDM5D, WWC3, HMOX2, IGF1, OR3A2, LRRK1, CXCL2, CSN1S1, TPPP, OSGIN1, GCNT2, MAPKAPK2, TUBB1, TESPA1, CCR3, ARCN1, ARID5B, MYH7, SLC39A2, DIO3,
CYP2A13, MAL, PIK3CB, CSRP1, SEC23B, KNG1, SQSTM1, ZNF137P, EPHX3, CELA3B, KIR3DL2, GPATCH2, TNR, NT5C2, HS1BP3, POU2AF1, TNFSF4, REG1B, VWF, GCM2, KIR2DL1, SLC2A3, XAF1, EMC1, BHLHE41,
ALOX5AP, CRISP3, TES, GAGE3, ME3, LRAT, ZMYM6, AAMP, AKAP7, EBI3, HCG9, CDA, PART1, FCN3, GPSM3, TSHB, IL18R1
